# regulation of vascular permeability involved in acute inflammatory response

Organism: Homo sapiens
Source: Gene Ontology annotations
Aspect: biological process
Evidence codes: IDA direct assay; IMP mutant phenotype

Any process that modulates the extent to which blood vessels can be pervaded by fluid contributing to an acute inflammatory response.

Genes annotated directly (3):
- C2CD4A (C2 calcium dependent domain containing 4A): involved in, IDA (occurs in endothelial cell) PMID:15527968
- C2CD4B (C2 calcium dependent domain containing 4B): involved in, IDA (occurs in endothelial cell) PMID:15527968
- CTNNBIP1 (catenin beta interacting protein 1): involved in, IMP PMID:18287330

Identifier: GO:0002528
Parent terms: is a regulation of vascular permeability; part of acute inflammatory response
